GO term: structural constituent of cytoplasmic lattice
Species: Macaca mulatta
Database: Gene Ontology annotations
Description: The action of a molecule that contributes to the structural integrity of cytoplasmic lattice of the the mammalian ooplasm.
Identifier: GO:0140094
Parent terms: is a structural molecule activity
Aspect: molecular function
Evidence codes: IEA electronic annotation; ISS sequence or structural similarity

Genes annotated directly (3):
- KHDC3L (KH domain containing 3 like, subcortical maternal complex member): enables, ISS
- PADI6 (peptidyl arginine deiminase 6): enables, IEA
- TLE6 (TLE family member 6, subcortical maternal complex member): enables, IEA
